microRNA set: GO0030970 retrograde protein transport er to cytosol
Species: Homo sapiens
Database: miEAA, miRWalk GO mature

microRNAs (16):
hsa-miR-100-5p, hsa-miR-1296-5p, hsa-miR-1301-3p, hsa-miR-133a-3p, hsa-miR-196a-5p, hsa-miR-19b-3p, hsa-miR-21-5p, hsa-miR-222-3p, hsa-miR-26b-5p, hsa-miR-296-3p, hsa-miR-30a-5p, hsa-miR-324-3p, hsa-miR-324-5p, hsa-miR-361-3p, hsa-miR-361-5p, hsa-miR-935
